# 16501597-Table1b

Organism: Homo sapiens
Source: Harmonizome dataset GeneSigDB Published Gene Signatures
Set type: PubMedID
Association: gene-PubMedID associations by PubMedID of publication reporting gene signature
Measurement: association by data aggregation

Genes (21):
BHLHE40 BTG2 DUSP6 EGR2 ELN ERRFI1 FOSB GADD45B GADD45G HBEGF HEY1 IER3 JUNB KLF10 KLF4 KLF9 NFIL3 NFKBIZ NR4A1 SIAH2 ZFP36

Study: PMID:16501597
Link: http://genesigdb.org/genesigdb/signaturedetail.jsp?signatureId=16501597-Table1b
